Organism: Rattus norvegicus
Source: Rat Genome Database disease ontology annotations
Evidence codes: ISO sequence orthology

Genes annotated directly (1):
- Kctd17 (potassium channel tetramerization domain containing 17): ISO from OMIM; ISO from ClinVar PMID:17576681

Disease: myoclonic dystonia 26
A myoclonic dystonia characterized by onset of myoclonic jerks affecting the upper limbs, progressing to dystonia with predominant involvement of the craniocervical regions, and has material basis in autosomal dominant inheritance of heterozygous mutation in the KCTD17 gene on chromosome 22q12.
Identifier: DOID:0090036
Synonyms: DYT26
Parent terms: is a autosomal dominant disease; is a myoclonic dystonia
